Transcription factor: ZNF575 (zinc finger protein 575)
Species: Homo sapiens
Database: ChEA3 tissue library, adipose
Content: genes co-expressed with the factor in samples of this tissue

Co-expressed genes (300):
AKT1S1, DRD4, ZNF865, RTL8C, MYPOP, ZDHHC8, RAB11B, CUEDC1, WIZ, SF3A2, RNF208, ZNF358, ZNF579, LINGO1, C1orf35, HSPB1, CYB5R3, LIME1, IDUA, ARHGDIA, PIP5K1C, CDC42EP1, TOLLIP, CHERP, EMD,
PTMS, MOSPD3, ARSA, MLLT1, C1orf159, RFNG, GIPC1, PPDPF, TMUB1, NAGLU, FAM234A, DNAJC30, CRTC1, EHD2, ZFPL1, SCAF1, AC005077.14, GPAA1, UBE2J2, CPTP, UBALD1, UBXN6, DDA1, LMF2, MADCAM1,
ZNF768, TSC22D4, RBM42, RNPEPL1, TM6SF2, TSPAN4, ZC3H3, SGSH, RANBP3, FAM89B, CST3, GPR137, RING1, B3GNT8, CCDC106, CCDC154, BTBD2, PIGQ, RTL8A, TMEM184B, HCN3, ZNF703, SLC75A1, SF3B4, FAAP20,
RELA, PLCD3, SDF4, SIX5, CAVIN3, TMEM175, NDOR1, TMEM259, PRR14, ZNF628, HCFC1R1, ADAMTS13, SSBP4, MED25, THAP8, EEFSEC, CCDC124, ETV2, CLCN7, SYDE1, LRFN4, PAXX, ZNF319, CDK2AP2, UCKL1,
TELO2, MTA1, C1QTNF12, SLC2A4RG, SCAMP4, CLPTM1, GLI4, SIRT6, TCF3, RER1, C11orf68, TBC1D25, ABHD17A, RP4-583P15.15, WRAP73, FIZ1, GAS2L1, TSR3, YIPF3, FRS3, ZGLP1, URAHP, HSPB2-C11orf52, SLC45A1, LOC440461,
INTS15, MEN1, UCN, MAP3K10, ZNF362, LEMD2, POLR2L, ACD, LZTR1, SMPD4, NPRL3, C6orf136, KIFC2, ATP5F1D, RPLP1, MRPL38, AJM1, C1QTNF4, SLC38A10, RALY, SORBS3, HMG20B, TBC1D17, BAG6, CLEC3B,
CCDC92, SLC67A1, INPPL1, RUSC1, HSFX1, DECR2, DMPK, AC112497.1, C11orf24, LZTS2, MIB2, KLHL17, GLIS2, CDPF1, ULK1, YIPF2, HDAC10, PPP2R3B, INKA1, ZFTRAF1, GRINA, STRN4, RRAS, EFEMP2, LTBP3,
ZBTB7A, POLR3H, TSPO, FHIP2B, B4GALT2, NSMF, TMEM79, TRIR, FLYWCH1, AC018755.16, SLC33A2, PIDD1, GNA11, GET4, OCEL1, MXRA8, PNPLA2, FBXL12, COMT, SAMD1, SLC39A13, JOSD2, TMEM240, C16orf86, GAA,
KHSRP, INPP5E, PALM, SCAMP2, MZT2B, KLHL22, RP11-5A19.5, CACTIN, MCRIP1, NPDC1, ZNF467, MMP24OS, FBRS, MAN2B2, ABCA2, AGPAT1, CHMP1A, ADAT3, SAMD10, INF2, CTBP1, DOHH, FASTK, SETD1A, RNASEK,
TCEA2, SOD3, A4GALT, SHKBP1, CTF1, ARL8A, RHOT2, ATP5IF1, AL358852.1, CROCC, BAD, SCNN1D, NICOL1, ZYX, LRP3, FAM50B, ZNF598, CRAT, EHD1, DYRK1B, SLC25A6, MAP1LC3A, TMEM214, KIAA2013, MTSS2,
DPP7, PTOV1, ATG4B, CD248, DMWD, RHOD, TMEM250, CUTA, CXXC5, PIGZ, SYCE1L, MBD3, HNRNPA0, CKB, H1-10, BANF1, INHA, ZNF775, NAPA, NAGPA, CCDC61, TRMT61A, IKBKG, KDELR1, NELFA,
KRT10, MRPL12, NHERF2, TUSC1, SDR39U1, EVI5L, PANK4, LRP10, ATF6B, LRCH4, ENTREP3, CALML6, CITED2, MAP2K2, PRR12, ARF1, TAF6, SSBP3, TMEM143, TMEM115, ADM5, TMEM11, PXDC1, FAM43A, BRICD5
